C-cell hyperplasia of thyroid
Homo sapiens, Enrichr library DisGeNET

Set type: genes associated with a disease
Resource: https://www.disgenet.org

Genes (22):
- AR (androgen receptor)
- BDNF (brain derived neurotrophic factor)
- CALCA (calcitonin related polypeptide alpha)
- CCDC6 (coiled-coil domain containing 6)
- CCKBR (cholecystokinin B receptor)
- F9 (coagulation factor IX)
- GLP1R (glucagon like peptide 1 receptor)
- INSL3 (insulin like 3)
- MIR375 (microRNA 375)
- MT1A (metallothionein 1A)
- NTRK1 (neurotrophic receptor tyrosine kinase 1)
- PTCH1 (patched 1)
- RET (ret proto-oncogene)
- RXFP1 (relaxin family peptide receptor 1)
- RXFP2 (relaxin family peptide receptor 2)
- SPP1 (secreted phosphoprotein 1)
- SPRY1 (sprouty RTK signaling antagonist 1)
- TAS2R38 (taste 2 receptor member 38)
- TFF1 (trefoil factor 1)
- TNC (tenascin C)
- TP53 (tumor protein p53)
- VHL (von Hippel-Lindau tumor suppressor)
